Gene set: TFAP2C-20629094-MCF7-HUMAN
Species: Homo sapiens
Database: Harmonizome dataset ChEA Transcription Factor Binding Site Profiles
Study: PMID:20629094
Set type: transcription factor binding site profile
Association: gene-transcription factor binding site profile associations from low-throughput or high-throughput transcription factor functional studies
Measurement: association by data aggregation

Genes (1191):
CBY3, PLCXD3, AMZ1, RAB8B, PLPP3, B3GNT2, PLEKHG3, RAP1GAP2, SLC7A8, PCSK2, MZF1, GMPR, CABLES1, MAGI3, SCG5, INPP5A, ESR1, LUC7L2, CNOT3, GSTA5, FPGS, AIMP2, TSPAN1, CYP19A1, ZNF462,
NCOA7, CCDC146, PITPNM2, CST6, EYA1, KRT23, TAOK3, TBC1D9, ARPC2, PRLR, LLGL2, CDC42BPB, LINC02908, CLEC7A, CARM1, AGPAT2, LHFPL2, ARLN, ELOVL5, ZNF566, SLC25A45, USH1G, TRIM9, CSNK1E, RAB3GAP1,
CSTPP1, POU5F1, ST8SIA1, C2CD2, SEPTIN9, MCC, ITGB2, UBE2QL1, PTK7, SH3PXD2B, SNRNP70, MTIF3, HSP90AA1, KAZN, PHF2, SHC1, BCAR1, TNFAIP8, NRK, LTBP2, B3GNT6, CNBD1, FRMD3, BBS4, CACNA2D2,
RASL12, CDC34, MACROD1, CHD3, TDRKH, MANBA, FRAS1, SUSD6, ITGA3, ABHD17C, ABTB3, EYA2, ZNF736, CELSR2, NOS1AP, TPPP, MRPL21, PIP5K1A, TSNARE1, PLEKHF2, RARB, HES5, RAI1, ATG16L1, TBC1D22A,
ITGB4, GSDME, CSMD3, RIPOR3, N4BP3, CIMIP2C, SWT1, IFRD1, CCDC60, MEF2D, OVOL2, CLEC1A, ALDOA, ERI3, LIN7A, GALNT6, UBTD1, SLC38A1, ITPK1, NCOA3, RAD52, TAFA5, CIB2, ASNSD1, KLF11,
TM4SF4, BAIAP2L1, MAST4, CAPZB, OBSL1, IL17REL, TASP1, RET, CMBL, NR2F2, CAMK2G, ADCY5, HNRNPK, UTRN, ANOS1, ASCC1, DRAM1, TIAM1, TNFRSF19, GSG1L, ZDHHC20, FOXP4, CRABP2, DIP2C, IL24,
EHBP1, CALHM2, TNK2, RIF1, EEF1D, SH2D6, CRAMP1, KYNU, RARA, CCSER2, GAL3ST2, CDH22, CLDN12, ITGA6, PLEKHA8P1, MARK2, HOMER2, SOX3, DCAKD, NPW, MLN, CDH3, WHRN, GRK2, TPD52L1,
PPARGC1B, MICU2, IBA57, ZFHX3, HEXA, PRR14L, SNX5, TSLIG3B, KCNJ10, ATXN7L1, LY86, FKBP4, ZNF764, SYNJ2, CST9, CAPN15, SCNN1G, ARID4B, ODC1, SLC16A5, B4GALNT3, MAL2, WNT2B, BTC, GPD1L,
PRIM2, KCNG4, PLXNA2, LMO7, CA1, OSBPL1A, GREB1L, REPIN1, DAGLA, GFM2, PPM1L, SLC60A1, CEMIP, CDC42SE1, PDE8B, GLI4, CADPS, SLC22A4, SLC13A4, SACK1A, IGSF5, UBE2G2, S100A8, KCTD10, SDC1,
AK8, CMTM8, RALGDS, SPARC, NAB1, SS18L1, CFAP77, ACTN4, NCOA1, ABCC13, RFTN1, ST3GAL2, PRKCA, SEMA3C, PRKCZ, HSD17B12, ABCC3, MTFR2, XXYLT1, TMEM131L, MKX, RNF139, DBNDD1, IL20, DNASE1L2,
LMAN2, LDLRAD4, TCF7L1, TXNRD1, EPB41L4B, RILPL1, SLC24A3, SLC12A4, HS6ST1, CELF4, SSBP3, KCNK2, SEMA3F, COPG1, MTARC1, HHIPL1, CMIP, CLINT1, STN1, RCSD1, NOTCH2NLA, MRPL15, SARM1, GDPD5, FOXA1,
TNS3, OC90, FRS2, ROPN1L, TMEM168, ZNF718, SLC6A17, FERMT2, ZBED11, SYT6, FAM169BP, MORF4L1, HAPSTR1, LINC00479, PRRX2, BCAR3, C6orf141, FAM120A2P, CYRIA, CLMN, SLC19A2, KCNMB1, MOB3C, RAB26, TXNDC5,
DDR2, USP13, KRT7, ARMC1, ZMYND19, EEIG2, RAB31, AZI2, BCOR, NIBAN2, LPIN1, MAN1B1, FRAT2, CSRP1, COL5A1, CBX4, DUSP8, MARCHF10, KCNIP3, ZHX1, MBTPS1, CDH12, GAB1, ATP6V1C2, DAPP1,
DGLUCY, AHRR, C12orf76, WFS1, CLSTN1, PPFIBP2, NECTIN4, MACROH2A1, ALDH3B2, HID1, HCG27, SLC35A1, PCED1B, GFOD1, BMAL1, NGFR, FXYD3, TRIO, FBXL16, FOXJ3, IRF2BP2, PLEKHA7, SH3GL1, EPS15L1, DYNLRB1,
CASKIN2, ERGIC1, TINAGL1, IL6R, GNAS, ST20, ASAP3, CCDC47, SLC9A8, CKS2, RAB11FIP3, ACSBG1, SAR1B, ALK, DISP3, MTUS1, MTHFD1, NME7, VANGL2, SESTD1, PIK3C2B, NOVA2, NECAP1, CDK19, OSR1,
CCDC197, RAB19, SCARB1, DENND4A, TMC1, MIDEAS, LY6D, SKI, PARD6G, HLA-L, AFAP1, NIPAL3, PKIB, MFSD6, HS3ST6, SYT12, CDC42BPG, NQO2, GNPTG, MACROD2, PEX14, SNED1, S100A9, PPP1R16A, LRRC8E,
GNG7, U2AF1L4, MBP, SEMA3B, EEPD1, NEDD9, TASOR2, MTVR2, NSMCE2, MYCBP2, CLIC4, GDAP1L1, HM13, PHLDB2, CALCR, TNK1, MAG, ADAP1, CCDC162P, RBBP8NL, SCGB1D2, CAPNS1, BRI3, TGIF2, SMURF1,
ZAR1L, IDH2, FAM107B, CD9, SERPINI1, GNA14, TBC1D16, CLDN4, NAGK, EXOC6, YEATS2, KLF3, C14orf132, GTF2IRD1, KLHL11, CA14, JAK1, ZNF710, HSH2D, CCDC88C, ISG20, KCNK3, CHPT1, IFT20, EPS8,
MPV17, NUP107, MICALL2, TPD52, INPP4A, ZCCHC14, RAB12, FHL2, SLC12A3, KIF23, RHOD, SAE1, RPIA, AGAP3, SPNS2, ADGRG6, IGF1R, EFNA5, TRIM62, MMP9, SS18L2, LURAP1L, ETV3, LMAN1L, CTDSPL,
HTR2A, SPAG17, PEBP4, ASB2, ZNF155, CDK18, ITPKB, POLE2, ORAI3, NAA40, RAB11FIP4, LRP1B, PTPRF, FBP1, MAP3K12, SHISA9, VGLL4, CDH15, JPX, MAGI1, ZNF331, FAM186B, CEP170B, FAM171B, RIPK4,
DEDD2, GPRC5A, PPA1, FGFR4, CHLSN, CAMK2D, MCRS1, ELF3, DAB2IP, IGFL4, EPHA6, PADI4, CDYL2, CHST3, PLAU, RHPN2, ARL14EP, CEP290, CT62, LHX4, TPRXL, LYRM1, LYPD3, STYXL2, OPA3,
SELENBP1, GUSBP1, ADARB2, RABEP1, SET, CDC25C, WDR91, BCL3, RAD50, KALRN, DSCR8, PTPRN2, ADGRB2, DIDO1, DYNLT2B, AXIN1, COMT, SCARA5, APOC3, GGA2, ICOSLG, IRAK2, MPRIP, ZFYVE1, FLNB,
CCDC33, DNMT3B, BRINP2, RREB1, NR3C1, IGSF8, VSIG10, CANX, SHB, TACC2, TUBB3, THRB, SPRED2, KRT3, NCK2, MYO18A, SNX8, LYPD6B, C1GALT1, KCTD3, DPT, PODXL, SPDEF, STX1A, DCLK1,
KLK13, BGN, CYS1, PSCA, TSC22D3, TBC1D10A, HNF4A, ATP9A, SMG9, FAAP20, S100P, CORO1C, DDX17, WDR83, MED15, S100A16, STX4, NTN1, ATG9B, PFDN1, SVIL, PALM2AKAP2, NCKAP5L, ANKRD33B, CCNG2,
CNNM4, LGR6, IGSF3, GLT1D1, ZNF609, BAG3, SDK2, SQSTM1, ESYT1, CCDC88B, TFAP4, TNIP2, PRR15L, IGSF9, TSPAN15, RADIL, RPL22, CYP3A7, AGAP1, HIBCH, TSPAN14, ARHGAP17, TMPRSS4, ZZZ3, PPP1R3G,
LRRC8D, ANXA11, PBK, DKFZP434J0226, EFHD1, NACC2, CHD5, PMEPA1, SSUH2, NSUN6, SLC41A3, EMP2, OTUB1, ZNFX1, SIDT1, KCNV1, RASSF4, FASN, PLD1, HK2, PXYLP1, TACC1, SYT2, SH3RF3, LMNA,
LRFN2, FZR1, KCNMA1, ZBTB8A, GDF6, TSPAN9, MTURN, HROB, KIAA1958, RANBP2, PRECSIT, BACE2, TNFRSF10D, CD55, CASS4, NUAK1, DNAJC5B, MCUB, CAMP, HPCAL1, EFCC1, GNB1, ATP1A1, KATNBL1, SYTL2,
KMO, BAIAP2, ADCY9, SLC1A5, PDE11A, VTRNA1-2, KCND3, TMEM40, IGFN1, SP7, AMIGO2, KIAA1549, ZNF704, MDH2, SHANK2, GSTP1, FHIP1B, EOLA2, ELAVL1, RCAN3, GALNT18, TYSND1, LRRFIP1, AUTS2, FGFR2,
FOXK1, TTC39A, CHEK2, MTHFD2, PLCG1, DRC10, BICD2, LINC00475, DMRT1, PRKCE, ANKRD17, DNAJC17, MYOF, CDH4, TMEM131, FRMD6, MYO1E, LOC152225, IDH1, IGFBP5, MUCL3, DLG5, CEP63, WWOX, GMEB2,
PDE4D, TPRN, HIVEP3, SLC25A42, NAV1, ESRP1, FNDC3B, POGZ, UST, WDR90, GAS7, STIMATE, SLC29A3, PAK2, GREB1, BCAS4, BRWD1, IRF2BPL, HAPLN2, RGS12, BAALC, BIN1, EVA1A, PROSER1, KLHL30,
SNX29, TPM4, VAV2, POU2F3, LRATD2, LGI3, TBC1D8, DEPTOR, UBL3, SLC26A9, STON1-GTF2A1L, GSR, TECR, MB21D2, LIMK2, ATP8B1, UQCC2, KSR1, DCHS1, FBXO34, PRKCH, SLC13A2, RDH16, CERK, FREM2,
INF2, DGKA, PSD4, FMO4, TMEM63B, PEPD, KCNJ12, RRAS, NCCRP1, MLPH, SH3BGR, DAG1, SERINC5, ANKHD1, SRGAP1, ZC3H15, PIEZO1, NANOS3, ACSF3, SLC6A6, GFOD2, GPR84, NOXO1, GRAMD1A, PAQR5,
EML5, TRIM56, ZHX2, EPB41L2, SGCA, PPP1R12C, SLC39A14, TMEM229B, FER1L6, KYAT1, CNP, SLC27A2, APMAP, PPP2R5E, GNAO1, ELAPOR1, TM4SF19, RAP1GAP, BTBD16, RPTOR, ANKS1B, NT5DC3, UBE2E1, KIAA1217, MAL,
CENPS, LOC653653, ADAMTSL3, RAB15, DNMT1, OCIAD2, STOM, NEURL1B, TBXAS1, NPAS3, GSK3B, ANO7, SIPA1L3, SLC35F6, TNFSF8, SH2B2, SMAD3, ATF7, SPTBN2, FLOT1, ZNF831, LRGUK, ST3GAL4, MUC5B, ZFPM1,
QSOX2, IL4R, PTPRS, RBMXL1, DGAT2, MAPK9, PRXL2A, RCC1, XYLT1, P2RY6, TNFRSF1A, ZNF233, ANXA4, ZBTB4, SNX31, SLC28A1, STRN4, WNK2, ELN, ADAMTS17, ASIC3, ATP2A3, HS1BP3, DOP1B, WFDC3,
MTHFS, DCAF11, ESRP2, BMERB1, KREMEN1, FBXO46, SLC25A21, STARD10, CACNG2, LMX1B, TAF13, VOPP1, UPK2, SACK1F, ARSG, ARMC12, FCHSD2, HK1, HYPK, AKT2, CTSZ, OSGIN1, MIOS, CSTF3, CD58,
SMAD6, MCCC1, BHLHE40, KLHL40, TKT, ZNF169, LAMA5, KSR2, NUP42, KDM8, YTHDF1, KCNG3, ALG10, PRDM16, TMEM141, SERPINF1, BCAN, PEDS1, ENSA, SARNP, ERRFI1, PTPRU, LETMD1, PCYT2, FURIN,
RASGEF1C, FUT8, TMEM105, METRNL, CAMK1D, VASP, KCNE2, HSPA5, TSPAN5, GOLGA2P5, SRMS, LY6S-AS1, ZNRF1, CNDP1, SULF1, P4HA2, AP2A2, GALNT7, U2SURP, GIPR, NCOR2, SHISA5, RYBP, PI4KB, ACOX3,
PCP4, BFSP2, FNDC5, WSB2, SULF2, IP6K3, FAM174B, CHSY1, IGSF11, CATSPERG, OSGIN2, CYB561, RNF25, PLAAT2, HOMEZ, SH3BP5, MCM6, ACTN1, NFIB, ARK2C, NTRK2, TENM4, RNF43, ZNF444, SLC22A11,
PLXNA3, TMEM164, CST3, PAK4, OXSR1, RGS6, PLCB4, RNF145, HIP1, SUV39H1, LPP, DAPK2, PPP5C, AMTN, ABTB2, SLC3A2, TRMT11, NHSL3, PLS1, PTPRVP, LINC01588, NCMAP, CD14, HDHD3, JUP,
C2CD2L, RARG, TNFRSF10B, GRAMD1B, NAALADL2, ZNF302, ST6GAL1, CDKL3, GPRC5B, ASB4, REEP4, EIF4G3, ANGPT4, AGO2, DBN1, STX1B, COMMD1, MKNK2, SPSB1, MN1, SIL1, CDSN, KEAP1, NPR3, ENDOU,
HDAC7, PRKAG2, NRCAM, RGL1, DTX2P1-UPK3BP1-PMS2P11, CUX1, AOPEP, UNC45A, UBE2H, ZNF804B, TRAPPC14, PALM3, CPNE3, SYN3, ERCC1, CRACDL, COL26A1, CORO2A, RUNX1, FUBP1, IL26, COL18A1, RASA3, SF3A3, TENT2,
SLC6A3, ZNF335, SESN1, CA2, IL27, NEURL1, BCL11B, TPRG1, HS6ST3, MRRF, VASN, RDH13, MLYCD, RGS3, S100A1, DOCK10, IZUMO2, TTC23L, KCNK17, MTRR, EEIG1, DAPK3, LPCAT1, COX6A1, BCL9L,
MYO9A, TJAP1, CAPN8, RPL13AP20, GSE1, RNASET2, IL34, ANKRD11, LMBR1, ABR, PC, GJB5, ZSWIM6, TRIM52, NOTCH2, DNAJC15, PPP1R14C, ASAP1, ATG7, ZYX, MYO5C, CTNND2, BEGAIN, MINDY4, MRPS27,
RXRA, TEAD1, RHOBTB2, SLC66A3, ZNF607, EEFSEC, SERPINA9, SLC20A1, CD81, FGGY, SPO11, TLE1, PTTG1IP, PVT1, DCAF4, KLHL29, CIB3, ATP6V0D1, PLEKHA6, DOK7, SLC15A3, RABL6, FAM76A, RPRD2, MCF2L,
TP63, LINC00111, RNF32, CDH24, ZSCAN25, INAVA, NR1H3, MAST2, KRTCAP2, ETV7, CDC42EP4, SMARCD2, FGF12, ADIPOQ, RAPGEF1, CRISPLD2, FGD5, CALML5, MYC, ST8SIA6, VPS26C, NPRL3, CAP2, ZNF750, GRAMD2B,
DSP, AMMECR1, DNM2, SPOP, SIN3A, ESYT2, TTC8, AP3D1, TRAF3, DGKZ, GABPB1, CPNE4, NCKAP5, CSF3R, CHST6, PARD3B, ATXN1, FSTL4, ZKSCAN1, C1orf21, MIR548H4, NACA4P, TBC1D14, PROM2, MOCS1,
NDUFA7, PTPRG, SEC24D, LNX1, SLC35F3, STX10, INCENP, LRRC20, ANKRD2, AIPL1, EPHB4, BIK, TEN1, OLFM1, PKP2, LRRC8A
